Gene list: Cardiac Event
Species: Homo sapiens
Database: Harmonizome dataset DisGeNET Gene-Phenotype Associations
Link: https://www.disgenet.org/browser/0/1/0/C0741923
Set type: phenotype
Association: gene-phenotype associations curated from genetic association studies
Measurement: genetic association by data aggregation from genome-wide association and other genetic association studies

Genes (77):
- PCSK9 (proprotein convertase subtilisin/kexin type 9)
- EHMT1 (euchromatic histone lysine methyltransferase 1)
- PLG (plasminogen)
- BAG3 (BAG cochaperone 3)
- ADRA2B (adrenoceptor alpha 2B)
- KCNH2 (potassium voltage-gated channel subfamily H member 2)
- PVR (PVR cell adhesion molecule)
- MMP3 (matrix metallopeptidase 3)
- SELENBP1 (selenium binding protein 1)
- TNNI3 (troponin I3, cardiac type)
- BCL2A1 (BCL2 related protein A1)
- PON1 (paraoxonase 1)
- RETN (resistin)
- IL11 (interleukin 11)
- ERBB2 (erb-b2 receptor tyrosine kinase 2)
- CRP (C-reactive protein)
- CCS (copper chaperone for superoxide dismutase)
- VEGFA (vascular endothelial growth factor A)
- ACE (angiotensin I converting enzyme)
- AVP (arginine vasopressin)
- ACE2 (angiotensin converting enzyme 2)
- IL32 (interleukin 32)
- IL6 (interleukin 6)
- LEP (leptin)
- SLC5A2 (solute carrier family 5 member 2)
- TLR4 (toll like receptor 4)
- HMGB2 (high mobility group box 2)
- TBPL1 (TATA-box binding protein like 1)
- GLP1R (glucagon like peptide 1 receptor)
- NR3C2 (nuclear receptor subfamily 3 group C member 2)
- GCG (glucagon)
- CP (ceruloplasmin)
- GDF15 (growth differentiation factor 15)
- MAOA (monoamine oxidase A)
- LMNA (lamin A/C)
- EDN1 (endothelin 1)
- ADAM17 (ADAM metallopeptidase domain 17)
- TTR (transthyretin)
- SCD (stearoyl-CoA desaturase)
- ARSA (arylsulfatase A)
- SLC25A20 (solute carrier family 25 member 20)
- CYP2C19 (cytochrome P450 family 2 subfamily C member 19)
- APOL1 (apolipoprotein L1)
- CAD (carbamoyl-phosphate synthetase 2, aspartate transcarbamylase, and dihydroorotase)
- CA2 (carbonic anhydrase 2)
- KCNQ1 (potassium voltage-gated channel subfamily Q member 1)
- TTN (titin)
- REN (renin)
- DMD (dystrophin)
- ETV3 (ETS variant transcription factor 3)
- PTX3 (pentraxin 3)
- PLA2G4A (phospholipase A2 group IVA)
- HMOX1 (heme oxygenase 1)
- MMP2 (matrix metallopeptidase 2)
- P2RY12 (purinergic receptor P2Y12)
- ZGLP1 (zinc finger GATA like protein 1)
- CCL2 (C-C motif chemokine ligand 2)
- KNG1 (kininogen 1)
- SERPINE1 (serpin family E member 1)
- LCN2 (lipocalin 2)
- SCN5A (sodium voltage-gated channel alpha subunit 5)
- IGFBP4 (insulin like growth factor binding protein 4)
- CCL5 (C-C motif chemokine ligand 5)
- MMP9 (matrix metallopeptidase 9)
- MTHFR (methylenetetrahydrofolate reductase)
- MOK (MOK protein kinase)
- RARRES2 (retinoic acid receptor responder 2)
- PLAU (plasminogen activator, urokinase)
- NOS1AP (nitric oxide synthase 1 adaptor protein)
- CCHCR1 (coiled-coil alpha-helical rod protein 1)
- LDLR (low density lipoprotein receptor)
- RYR2 (ryanodine receptor 2)
- SHBG (sex hormone binding globulin)
- SERPINA5 (serpin family A member 5)
- MME (membrane metalloendopeptidase)
- AGER (advanced glycosylation end-product specific receptor)
- SERPINA3 (serpin family A member 3)
